abnormal coat appearance
Mus musculus (genes given as human orthologs), Harmonizome dataset MPO Gene-Phenotype Associations

anomaly in the visual apsect of the coat or hair (Mammalian Phenotype Ontology, MP_0001510)

Link: http://www.informatics.jax.org/searches/Phat.cgi?id=MP:0001510
Set type: phenotype
Association: gene-phenotype associations from phenotyping studies of knockout mice
Measurement: association by various assays depending on phenotype

Genes (362):
KRT27, ACP2, CTC1, EGFR, OCA2, DSC1, HOXC13, BCL2, EFEMP1, PRF1, PTCH2, TICRR, NAGS, KRT17, KRT31, MLPH, BRCA1, ST14, ARHGAP1, ETS2, KIT, IFT88, BLOC1S5, FZD4, RUVBL2,
SPTA1, A2M, LUM, SZT2, AQP2, CASR, MYO6, CACNA1A, SOAT1, AIFM1, MCM2, L1CAM, AP3B1, MTHFR, COQ9, GPR161, LMNA, GRHL1, RGN, SLC45A2, TERC, DCR, SACK1G, NDUFS4, TYRP1,
ARID4A, LYZ, RABGGTA, UQCRFS1, DSG4, LIPI, CUX1, E2F2, PTPN6, EIF3C, IKBKG, SMOC1, SFN, HTRA2, SOX2, RAG1, PAH, TNF, GLI2, HPS1, PMEL, BCL2A1, PDX1, ATR, SLC35C1,
HPS3, ZIC2, SEMA4C, TBX19, MCOLN3, BMAL1, MMP14, RUNX3, SGSH, SNAP25, PTS, C8orf44-SGK3, LACTB2, DTNBP1, PRKN, ATP7B, PRLR, USF2, HOXB8, ITGB2, ACER1, AGPAT2, LIPH, HPS4, SEA,
HELLS, LEF1, SCG5, EDAR, RPL24, LRIG2, ZEB1, EDARADD, PRSS8, ITGB6, GGT1, PLCD1, MSX2, KSR1, COL17A1, FGF5, FOXQ1, FOXN1, ORAI1, COL1A1, MITF, CLPS, KIAA1549L, CTSV, CTSE,
EPG5, GNAQ, PXDN, KRT75, PAX3, GLI3, PAX6, GTF2IRD1, AHR, CORIN, IDS, BLOC1S3, CST6, ALX4, CTNNB1, LRP4, CLDN1, DSG3, ASIP, PCBD1, TWIST2, VPS33A, NAGLU, DGAT1, OTC,
DOCK7, KRT10, APRT, KL, APOE, CISD2, ERP44, DEGS1, RASSF9, SMAD3, TTC7A, RLBP1, GPC3, PLXNB2, LMX1A, ITPKB, RORA, CTSA, DCT, SLC24A5, SNX5, GOLM1, DRD1, LRRK2, NEK1,
EDA, CDSN, DST, RAF1, TBC1D20, TP53, STAT5B, FGF7, CNR2, ARCN1, MKLN1, JAK1, SCARF1, NFKB2, TP63, PER2, CDK5RAP2, PEPD, SP6, BARX2, THRA, MPV17, SNAI2, PDE3B, VDR,
TIMP3, ACD, ARPC4, CLCN1, TBK1, MAPT, RAB27A, KITLG, TYR, RPL38, AARS1, ADAM17, SPINK1, RPS7, HR, IRF2, MGRN1, ZDHHC21, ASS1, SQSTM1, ATP8A2, MBTPS1, CASK, NSUN2, NFKBIZ,
TRAPPC6A, TRPS1, FOXE1, MPZL3, SLC7A11, SLITRK5, OSTM1, CD109, ADAMTS20, B4GALT1, BLOC1S6, EDN3, PRIMPOL, SOX18, OAT, SLC30A4, FAS, TBX10, SCD, EED, CELSR1, BLOC1S4, ITPR3, MLANA, FHIT,
LRIG1, NGF, ZFP36, OVOL1, SHARPIN, SOX10, RAB38, IDUA, GNA11, TGFA, FIG4, AGA, BTD, TRPV3, KCNN2, E2F5, TBX15, MAP1B, IL2RB, CHD2, LRP6, LBR, FRAS1, NCOA3, TRAF6,
ATP7A, RELN, KRT4, PTCH1, ZDHHC13, TAL1, DIAPH1, SLC39A2, MECP2, CYP19A1, NSDHL, LPIN1, TGFB1, ZMPSTE24, TGM3, CABP1, SLC27A4, CRH, KRT71, HMGA2, TOM1L2, KRT25, JAM3, RELB, ERCC2,
TMPRSS6, COL19A1, EDNRB, AP3D1, LYST, FOXP3, CTSC, POLG, TPP2, RECQL4, E2F3, ASPRV1, NFKB1, MYO5A, FBLN5, BCAT2, PFAS, HPS5, RXRA, NTRK1, MYO10, SUFU, VCP, SPAG9, TMEM79,
DRD2, SRC, MC1R, CYP7A1, MYSM1, GNAS, SOX21, FREM2, CBL, PLD4, ENG, KRT76, HTR2C, COP1, ATF4, ATRN, DBNL, VEGFA, PPP1R13L, SHH, LDLR, INHBA, POMC, EBP, PKP3,
BCKDK, RAG2, PORCN, SPTBN1, ELOVL3, KMT2A, CBS, VAC14, HPS6, GJB6, GATA3, TIMM23
